Organism: Mus musculus
Source: Rat Genome Database disease ontology annotations
Evidence codes: IAGP association of genotype and phenotype; ISO sequence orthology

Genes annotated directly (2):
- Bckdk (branched chain ketoacid dehydrogenase kinase): ISO from ClinVar PMID:25741868
- Ppm1k (protein phosphatase 1K (PP2C domain containing)): IAGP from MouseDO; ISO from OMIM; ISO from ClinVar PMID:17576681

Disease: mild variant of maple syrup urine disease
A maple syrup urine disease characterized by increased plasma levels of branched-chain amino acids (BCAA) apparent at birth that has material basis in homozygous mutation in the PPM1K gene on chromosome 4q22.
Identifier: DOID:0061205
Synonyms: maple syrup urine disease, mild variant; PPM1K-RELATED CONDITION
Parent terms: is a autosomal recessive disease; is a maple syrup urine disease
